Transcription factor: RBPJ (recombination signal binding protein for immunoglobulin kappa J region)
Species: Homo sapiens
Database: TFLink, small-scale evidence

Targets (27):
- ACTA2 (actin alpha 2, smooth muscle): chromatin immunoprecipitation assay, inferred by curator [GTRD, ReMap, TFactS_via_DoRothea]; PMID 29126285, 15987768, 22761861, 27924024, 16741155, 15634680
- ASCL1 (achaete-scute family bHLH transcription factor 1): chromatin immunoprecipitation assay, inferred by curator [GTRD, TFactS_via_DoRothea]; PMID 9133387, 9102301, 11306509, 22761861, 27924024
- CDH2 (cadherin 2): chromatin immunoprecipitation assay, inferred by curator [GTRD, TFactS_via_DoRothea]; PMID 27924024, 22761861, 16618740
- CDKN1A (cyclin dependent kinase inhibitor 1A): chromatin immunoprecipitation assay, inferred by curator [GTRD, ReMap, TFactS_via_DoRothea]; PMID 29126285, 14670925, 11306509, 22761861, 27924024
- CDKN1B (cyclin dependent kinase inhibitor 1B): chromatin immunoprecipitation assay, inferred by curator [GTRD, ReMap, TFactS_via_DoRothea]; PMID 22761861, 11306509, 29126285, 27924024
- CR2 (complement C3d receptor 2): chromatin immunoprecipitation assay, inferred by curator [GTRD, KEGG_via_DoRothEA, TRRUST]; PMID 19487031, 29087512, 27924024, 27899662
- DLK1 (delta like non-canonical Notch ligand 1): inferred by curator [TFactS_via_DoRothea]; PMID 22761861, 18375046
- DLL4 (delta like canonical Notch ligand 4): chromatin immunoprecipitation assay, inferred by curator [GTRD, TFactS_via_DoRothea]; PMID 22761861, 12814948, 27924024
- ERBB2 (erb-b2 receptor tyrosine kinase 2): chromatin immunoprecipitation assay, inferred by curator [GTRD, ReMap, TFactS_via_DoRothea]; PMID 22761861, 9162037, 29126285, 27924024
- FCER2 (Fc epsilon receptor II): chromatin immunoprecipitation assay, inferred by curator [GTRD, KEGG_via_DoRothEA, ReMap, TFactS_via_DoRothea]; PMID 29126285, 27899662, 11986231, 22761861, 27924024
- FJX1 (four-jointed box kinase 1): chromatin immunoprecipitation assay, inferred by curator [GTRD, ReMap, TFactS_via_DoRothea]; PMID 22761861, 29126285, 27924024, 16145673
- GATA2 (GATA binding protein 2): chromatin immunoprecipitation assay, inferred by curator [GTRD, TFactS_via_DoRothea]; PMID 22761861, 15689374, 27924024, 11719365
- HES1 (hes family bHLH transcription factor 1): chromatin immunoprecipitation assay, inferred by curator [GTRD, KEGG_via_DoRothEA, ReMap, TFactS_via_DoRothea]; PMID 7566092, 12814948, 29126285, 10205173, 27899662, 10520600 and 6 more
- HEY1 (hes related family bHLH transcription factor with YRPW motif 1): chromatin immunoprecipitation assay, inferred by curator [GTRD, ReMap, TFactS_via_DoRothea]; PMID 11486044, 11971902, 12814948, 29126285, 11486045, 10964718 and 3 more
- HEY2 (hes related family bHLH transcription factor with YRPW motif 2): chromatin immunoprecipitation assay, inferred by curator [GTRD, ReMap, TFactS_via_DoRothea]; PMID 11486044, 11971902, 12814948, 29126285, 11741889, 11486045 and 3 more
- IL6 (interleukin 6): chromatin immunoprecipitation assay, inferred by curator [GTRD, TRRUST]; PMID 29087512, 10329846, 27924024, 9516466
- MCM2 (minichromosome maintenance complex component 2): chromatin immunoprecipitation assay, inferred by curator [GTRD, ReMap, TFactS_via_DoRothea]; PMID 22761861, 29126285, 27924024, 15976316
- MCM6 (minichromosome maintenance complex component 6): chromatin immunoprecipitation assay, inferred by curator [GTRD, ReMap, TFactS_via_DoRothea]; PMID 22761861, 29126285, 27924024, 15976316
- MYH11 (myosin heavy chain 11): inferred by curator [TFactS_via_DoRothea]; PMID 22761861, 15987768
- MYOD1 (myogenic differentiation 1): inferred by curator [TFactS_via_DoRothea]; PMID 12050162, 22761861, 10066785
- NFKB1 (nuclear factor kappa B subunit 1): chromatin immunoprecipitation assay, electrophoretic mobility shift assay, inferred by curator [GTRD, HTRI, TRRUST]; PMID 27924024, 22900683, 29087512, 14570916
- NFKB2 (nuclear factor kappa B subunit 2): chromatin immunoprecipitation assay, inferred by curator [GTRD, ReMap, TFactS_via_DoRothea]; PMID 29126285, 9528780, 11115605, 22761861, 27924024
- PSEN1 (presenilin 1): chromatin immunoprecipitation assay, inferred by curator [GTRD, ReMap, TFactS_via_DoRothea]; PMID 22761861, 29126285, 27924024, 12960155
- PTEN (phosphatase and tensin homolog): chromatin immunoprecipitation assay, electrophoretic mobility shift assay, inferred by curator [GTRD, HTRI, ReMap, TRRUST]; PMID 29126285, 27924024, 19479935, 29087512, 22900683, 17245125
- SKP2 (S-phase kinase associated protein 2): chromatin immunoprecipitation assay, inferred by curator [GTRD, ReMap, TFactS_via_DoRothea]; PMID 22761861, 27924024, 29126285, 15998794
- SMTN (smoothelin): chromatin immunoprecipitation assay, inferred by curator [GTRD, ReMap, TFactS_via_DoRothea]; PMID 29126285, 22761861, 15987768, 27924024
- SPI1 (Spi-1 proto-oncogene): inferred by curator [TFactS_via_DoRothea]; PMID 22761861, 12759431
